GOBP_MAMMARY_GLAND_MORPHOGENESIS
Homo sapiens, MSigDB 2026.2.Hs, GO biological process

mammary gland morphogenesis

Exact source: GO:0060443

Members (9):
NFKB1, ELF3, FGFR2, SCRIB, PML, CSF1R, EPHA2, CAV1, PERP
